Organism: Homo sapiens
Source: ChEA3 tissue library, innate immunity
Content: genes co-expressed with the factor in samples of this tissue

Co-expressed genes (300):
NXPH1, ASIC2, CALB1, STK33, GABRB2, ABCG4, GABRA1, ZNF804B, ENPEP, RP11-797H7.1, CHST9, CCDC140, APLNR, KCNB2, TBX10, FREM1, MTND1P28, OPN5, DLGAP1, LRRC4C, ZDHHC22, PDE1A, SLC6A5, DAB1, GPR179,
ZFHX4, MTNR1B, ADAMTSL1, NCKAP5, KCNIP1, GALNT8, HTR1B, LRRTM1, TGFB2, CACNB1, ARHGEF9, RP11-810K23.10, MTND5P1, CHST1, BRINP3, RGS6, AC073072.6, RP11-956A19.1, TENM2, EFNB2, PCDHGB6, CDR1, ZEB1, RP11-1003J3.1, USH1C,
CYP2A6, ZNF521, LRRTM2, RP11-380D15.2, OR52H1, PRSS45P, CTD-2613O8.1, ST8SIA1, RP11-336N8.2, PLS3, MAGI2, HDGFL1, CH17-248H7.3, ADCY2, NXPE4, MMP16, ENAH, ZNF519P3, AC026369.1, ASXL3, DGAT2L6, FAUP2, POM121L2, NKX6-3, MAN1A2P1,
MAP4K4, OR13D2P, PCDHB10, ADGRL2, DDAH1, DPP10, OR5AZ1P, OR7E163P, OR10A4, MTCYBP15, CTD-2089O24.2, LRRC52, PDE1C, TAS2R16, SPATA31D2P, ABI2, SCHIP1, SGCB, MOXD1, COL5A2, OR7E85P, OR51J1, JAM2, LRRN3, KRT127P,
SLAIN1, OR2T27, GARIN6, RP5-905H7.7, GSTA11P, GLI3, NEGR1, AC004911.2, GRIA3, OR1D2, WFDC6, AC092601.1, CYP2A13, ZNF734P, MTND4P1, RP11-15J23.1, RPL5P21, KRTAP11-1, RP11-154D9.1, MTND4P27, PEX12P1, RNF138P2, MTND5P3, CDH8, OR51C4P,
OR6C64P, PPP1R10P1, RP11-155N3.4, RP11-983C2.1, MTCO2P8, MTCYBP1, SMR3A, AC144838.2, OR52J3, RP11-690C23.3, E2F4P1, RP11-33E15.1, OR2M2, PRELID1P2, OR2G6, OR4N5, PCNPP2, GRID2, AC010967.1, RERGL, AQP4, RPL31P60, RP11-393N4.1, CCDC3, MTCYBP29,
AC018880.1, MTCO3P10, RCC2P5, WNT7A, CYP4F24P, ZNF532, KRTAP10-3, OR8B4, RP11-736K12.1, GRIA4, RP11-24P24.1, RP11-464I4.1, ADGRB3, RP11-434C1.5, DEFB110, ARL10, LCE6A, FABP7, AC097499.2, BRWD1P2, MTCO1P8, RP11-2G17.1, RP11-288D15.1, RP11-305F5.2, CDH6,
KRTAP10-2, MTCO2P25, NTRK3, MTCYBP16, CNN3, PCDHB2, MTND4P22, LELP1, HTR1E, MTND6P2, OR51H2P, NPAP1P6, CCDC102B, MTND1P27, DEFB121, SHROOM2, RP13-278H16.2, MAGI3, RP11-136I13.2, MTND4P29, YRDCP3, OR51A2, MTCYBP5, SLC8A3, MTCO3P38,
OR10J7P, TRAV9-1, OR8B1P, CRISPLD1, CACNG4, ADAMTS3, SYT11, TENT5D, HSPE1P14, MAP6, OR2AP1, AC009310.1, WIZP1, PHB1P17, CACHD1, ROBO2, MTCO2P6, MYO16, TMEFF2, OR51A4, DPYSL5, RP11-89A16.1, ANTXR1, OR52E5, RP13-526J3.1,
SLC35F1, ELAVL2, USP17L6P, DLG2, MEGF10, ROBO1, AP000435.3, TRIM64FP, PCDH7, CSMD2, MAPK10, COL1A2, TMEM47, L1CAM, ST8SIA2, ENPP7P3, VAT1L, ACTG1P13, PLCXD3, LRRC55, PCDHGB4, PTN, OR52Z1, SEPTIN3, PAM,
PPP2R2B, OR10D5P, TENM3, MTND5P27, NCAM2, PCLO, MTND4P33, AC007274.2, MTCO1P45, GPC2, AC010154.2, PON2, SMARCA1, MID1, AC005794.1, PGAP1, EPB41L4B, MTATP6P14, NCKAP1, ALG3P1, SGCE, NOVA2, FZD3, CTNNA3, TSPY10,
WNT3, ZIC4, RP11-226P1.1, RP11-326I11.1, AC073464.6, MTND5P6, GRIA1, RND2, CDK2AP2P2, FLRT3, FKBP9, RP3-403A15.5, DZIP1, RP11-140I16.2, LYPD6, TMEM108, TAGLN3, RP11-5P18.11, IRS1, PREX2, CRYGN, KIAA1549, MTCO1P48, SEMA6D, BSN

Transcription factor: DBX2 (developing brain homeobox 2)
